AL-37350A
Homo sapiens, Probes & Drugs

Targets (8):
- HTR6 (5-hydroxytryptamine receptor 6): biochemical pActivity 5.66
- HTR1B (5-hydroxytryptamine receptor 1B): biochemical pActivity 5.48
- ADRA2A (adrenoceptor alpha 2A): biochemical pActivity 4.72
- HTR4 (5-hydroxytryptamine receptor 4): biochemical pActivity 5.77
- HTR2A (5-hydroxytryptamine receptor 2A): agonist; biochemical pActivity 8.7
- HTR2B (5-hydroxytryptamine receptor 2B): agonist; biochemical pActivity 8.3
- ADRA2C (adrenoceptor alpha 2C): biochemical pActivity 4.85
- HTR2C (5-hydroxytryptamine receptor 2C): agonist; biochemical pActivity 8.5
